Disease: syndromic microphthalmia 14
Species: Homo sapiens
Database: Rat Genome Database disease ontology annotations
Description: A syndromic microphthalmia characterized by microphthalmia with coloboma or clinical anophthalmia, with or without rhizomelic skeletal dysplasia that has material basis in heterozygous or homozygous mutation in the MAB21L2 gene on chromosome 4q31.3.
Identifier: DOID:0111802
Synonyms: colobomatous microphthalmia-rhizomelic dysplasia syndrome; MAB21L2-RELATED CONDITION; MCOPS14; MCSKS; MICROPHTHALMIA/COLOBOMA AND SKELETAL DYSPLASIA SYNDROME; microphthalmia and/or coloboma with or without rhizomelic skeletal dysplasia
Parent terms: is a autosomal genetic disease; is a syndromic microphthalmia; is a coloboma
Evidence codes: IAGP association of genotype and phenotype

Genes annotated directly (1):
- MAB21L2 (mab-21 like 2): IAGP from OMIM
